autosomal recessive congenital nystagmus
Mus musculus, Alliance of Genome Resources disease annotations

A congenital nystagmus characterized by autosomal recessive inheritance.

Identifier: DOID:0111797
Synonyms: congenital motor nystagmus, autosomal recessive
Parent terms: is a autosomal recessive disease; is a congenital nystagmus
Child terms with annotated genes: autosomal recessive congenital nystagmus 8 (1)
Evidence codes: IEA electronic annotation

Associated genes (1):
- Robo1 (roundabout guidance receptor 1): implicated via orthology, IEA based on ROBO1 (Hsa)
